Organism: Arabidopsis thaliana
Source: miEAA, GO Annotations indirect mature

microRNAs (3):
- ath-miR160c-5p
- ath-miR160a-5p
- ath-miR160b

microRNA set: adventitious root development (GO:0048830)
